Gene list: CDC25
Organism: Saccharomyces cerevisiae
Source: YeastEnrichr library PPI Hubs BioGRID 2018
Set type: interaction partners of the named gene

Genes (65):
- ACB1 (long-chain fatty acid transporter ACB1)
- ATG21 (Atg21p)
- BMH1 (14-3-3 family protein BMH1)
- BNR1 (formin BNR1)
- BRR2 (ATP-dependent RNA helicase BRR2)
- BUL1 (ubiquitin-ubiquitin ligase BUL1)
- CCR4 (CCR4-NOT core exoribonuclease subunit CCR4)
- CDC25 (Ras family guanine nucleotide exchange factor CDC25)
- CLB3 (B-type cyclin CLB3)
- CLN2 (cyclin CLN2)
- CYR1 (adenylate cyclase)
- DHH1 (DExD/H-box ATP-dependent RNA helicase DHH1)
- DIG1 (Dig1p)
- DIG2 (Dig2p)
- DMA2 (ubiquitin-conjugating protein DMA2)
- EAF3 (Eaf3p)
- FUS3 (mitogen-activated serine/threonine-protein kinase FUS3)
- HEK2 (Hek2p)
- HOM3 (aspartate kinase)
- HRR25 (serine/threonine protein kinase HRR25)
- HSP82 (Hsp90 family chaperone HSP82)
- IRA1 (GTPase-activating protein IRA1)
- KIN1 (serine/threonine protein kinase KIN1)
- KSS1 (mitogen-activated serine/threonine-protein kinase KSS1)
- MCK1 (serine/threonine/tyrosine protein kinase MCK1)
- MDS3 (Mds3p)
- MET31 (Met31p)
- MMS22 (Mms22p)
- MOT1 (DNA-binding ATPase)
- NAB2 (mRNA-binding protein NAB2)
- NFI1 (SUMO ligase NFI1)
- NMD5 (Nmd5p)
- PDR16 (phosphatidylinositol transporter)
- PEP1 (type I sorting receptor)
- PMD1 (Pmd1p)
- PSR2 (putative phosphatase)
- PUF3 (mRNA-binding protein PUF3)
- RAS1 (Ras family GTPase RAS1)
- RAS2 (Ras family GTPase RAS2)
- RIM11 (serine/threonine protein kinase RIM11)
- RPB3 (DNA-directed RNA polymerase II core subunit RPB3)
- RPN7 (proteasome regulatory particle lid subunit RPN7)
- RRP7 (Rrp7p)
- RSM19 (mitochondrial 37S ribosomal protein uS19m RSM19)
- SAP185 (Sap185p)
- SBP1 (Sbp1p)
- SDC25 (pseudo)
- SHE3 (She3p)
- SIT4 (type 2A-related serine/threonine-protein phosphatase SIT4)
- SPR6 (Spr6p)
- SSA1 (Hsp70 family ATPase SSA1)
- SSA2 (Hsp70 family chaperone SSA2)
- SSA3 (Hsp70 family ATPase SSA3)
- SSN8 (cyclin-dependent protein serine/threonine kinase regulator SSN8)
- SSZ1 (ribosome-associated complex protein SSZ1)
- STE12 (homeodomain family transcription factor STE12)
- TPK1 (cAMP-dependent protein kinase catalytic subunit TPK1)
- TPK2 (cAMP-dependent protein kinase catalytic subunit TPK2)
- URE2 (glutathione peroxidase)
- VAM6 (Vam6p)
- VTH1 (signal sequence-binding protein)
- VTS1 (Vts1p)
- YBR053C (regucalcin)
- YBR225W (uncharacterized protein)
- YMR084W (putative glutamine--fructose-6-phosphate transaminase)
